# catecholaminergic polymorphic ventricular tachycardia 4

Organism: Mus musculus
Source: Alliance of Genome Resources disease annotations
Evidence codes: IEA electronic annotation

A catecholaminergic polymorphic ventricular tachycardia that is characterized by autosomal dominant inheritance and has material basis in heterozygous mutation in the CALM1 gene on chromosome 14q32.

Associated genes (1):
- Calm1 (calmodulin 1): implicated via orthology, IEA based on CALM1 (Hsa)

Identifier: DOID:0060678
Synonyms: CPVT4; CVPT4
Parent terms: is a catecholaminergic polymorphic ventricular tachycardia
